Organism: Homo sapiens
Source: Harmonizome dataset PFOCR Pathway Figure Associations 2024
Set type: pathway
Association: protein-pathway associations extracted from figures in published literature
Measurement: association by literature curation

Genes (25):
ACSL4, AIFM2, AIM2, ATP7B, BAX, BID, DLAT, FADD, FDX1, FES, GSDMD, LIAS, LPCAT3, NCOA1, NLRP1, NLRP3, NLRP4, RIPK1, SLC31A1, SLC40A1, TAB2, TFRC, TLR4, TRADD, TRAF2

Set: PMC10374588__F2
Pathways controlling pyroptosis, apoptosis, ferroptosis, and cuproptosis (Pathway Figure Optical Character Recognition, )
Study: PMC10374588
Link: https://pfocr.wikipathways.org/figures/PMC10374588__F2.html
